Gene set: Lung v1-L2-Intermediate Monocyte
Species: Homo sapiens
Database: Enrichr library Azimuth 2023
Set type: marker genes of a cell type
Resource: https://azimuth.hubmapconsortium.org/

Genes (9):
- ADGRE2 (adhesion G protein-coupled receptor E2)
- FCN1 (ficolin 1)
- AIF1 (allograft inflammatory factor 1)
- MFNG (MFNG O-fucosylpeptide 3-beta-N-acetylglucosaminyltransferase)
- FGR (FGR proto-oncogene, Src family tyrosine kinase)
- LILRB2 (leukocyte immunoglobulin like receptor B2)
- BACH1 (BTB domain and CNC homolog 1)
- TRABD (TraB domain containing)
- LILRA2 (leukocyte immunoglobulin like receptor A2)
